Organism: Homo sapiens
Source: ChEA3 tissue library, other lower GI
Content: genes co-expressed with the factor in samples of this tissue

Co-expressed genes (300):
PEBP1, MIGA2, TTC38, CHMP1A, CYSTM1, TPI1, CFL1, POR, UQCRC1, HEXD, CC2D1A, TST, TRAF4, CYC1, PLEKHJ1, ECHS1, BAK1, ACADVL, BAIAP2L2, ACADS, MVP, SLC67A1, SELENOO, NAPRT, RAB8A,
AKR1A1, SLC27A4, PLIN3, SLC39A4, RTCB, ULK3, PCYT2, PPP1R16A, TP53I3, TICAM1, ATG4D, RHOC, ARPC1A, CBR1, ACY1, FBXL6, SDCBP2, CORO1B, RNPEP, ARPC4, ZFAND2B, FBXW5, SLC35C1, MAP3K11, ZBTB7B,
INTS11, ATP6V0D1, ESRRA, RAB40C, CNPPD1, TAGLN2, TNIP2, TRABD, SAT2, GSDMD, TKFC, RHOT2, ARHGDIA, HIP1R, ARPC1B, TMEM54, PPP4C, SCAMP2, ANXA11, FLOT1, RILP, PKP3, MAP2K2, NDUFS2, SEC13,
NDUFV1, IDH3B, LGALS3, KIAA2013, UCKL1, AUP1, DDX56, SPHK2, ENTPD8, COASY, RNPEPL1, UBALD2, PPP1CA, COX5A, SERPINB6, HGS, ADCK5, TRPM4, PSMB8, BTBD6, ZFYVE19, ROGDI, DNM2, DOLPP1, GUK1,
ABCD1, FASTK, MYL12B, FAHD2A, CLTB, PTPN18, SIRT7, RAB5C, TCIRG1, HECTD3, LYPLA2, STAP2, NCLN, TMEM25, BAX, PDXP, NIT1, OAZ1, ATG4B, HAPLN4, ACBD4, PNPLA2, MSRB1, IRF7, CLDN15,
PRELID1, GSTK1, EPS8L2, PEPD, AGPAT2, MIR1199, HTATIP2, MPST, INF2, SCRN2, ZER1, MED15, ELMO3, CASP16P, PXMP2, KRT19, SOD1, MOB2, TMED4, DDX39A, CAPN1, TUFM, TP53I13, CDC42BPG, ACO2,
RBCK1, NGEF, POLR2H, TECPR1, MAP2K3, FAM3A, MTG1, DMAC2, PRDX5, TALDO1, MDH2, ANKRD9, SLC35B1, HAGH, ATP5MC3, GAK, SIGIRR, TJP3, SUCLG1, FAAH, COMTD1, PUF60, TMEM259, DOHH, PTK6,
UBB, TMUB1, TMEM120A, AKR7A3, PRKCZ, TNK1, GAS2L1, ARF1, DECR2, TMEM125, LSM4, CDK10, ELOVL1, MGST3, ARHGEF16, TMEM82, CHKB, WBP2, CBLC, SLC25A5, GPT, NADK, ARPC3, TTC7A, STARD3,
TPRN, SLC16A5, B3GNT8, SLC52A2, GUCD1, AKR1C3, NHERF4, VARS2, PEX16, AKR1B10, INO80E, GALE, DNAJC5, CRYBG2, SGSM3, STX4, ZBTB48, ACTR1A, MYL5, THOP1, TM4SF5, NUP62, LTK, JTB, IL32,
TIGD3, EDF1, CISD3, LSR, DHDH, MRPS7, MED16, CXXC1, MUS81, SLC52A1, RNF5, PTGES2, CKMT1B, TMEM132E, C6orf136, TAX1BP3, CIB1, PPP1R11, GPR108, APEH, NAPA, DGKQ, RAB17, NDOR1, PRKD2,
PRDX1, SELENBP1, CCDC88B, VAMP8, PGAP3, SLC25A11, RAPGEFL1, IL17RC, GPS1, HPS1, PMVK, EPN1, HLA-A, FRMD8, LPCAT3, DGAT2L7P, PSMB10, POLR2E, DCTN2, SIRT2, TMEM253, OSGIN1, COX6A1, PDHA1, USF2,
NR1H2, BRMS1, CREB3L3, HOOK2, NADSYN1, GPX4, SLC35A4, SMIM24, ENSA, ALDH16A1, IGSF8, ITPKA, GFUS, ZNF488, FBP1, ADI1, SGTA, PFKP, HPCAL1, MAEA, STXBP2, GMDS, MICALL2, RASSF7, SHARPIN

Transcription factor: MLX (MAX dimerization protein MLX)
